Organism: Saccharomyces cerevisiae S288C
Source: Gene Ontology annotations
Aspect: molecular function
Evidence codes: IDA direct assay

Genes annotated directly (1):
- ALG1: enables, IDA PMID:6368538

GO term: beta-1,4-mannosyltransferase activity
Catalysis of the transfer of a mannose residue to an oligosaccharide, forming a beta-(1->4) linkage.
Identifier: GO:0019187
Parent terms: is a mannosyltransferase activity
Child terms with annotated genes: chitobiosyldiphosphodolichol beta-mannosyltransferase activity (1)
